# Abscission_zone

Organism: Homo sapiens
Source: Enrichr library Jensen TISSUES
Set type: genes or proteins expressed in a tissue or cell type
Resource: http://tissues.jensenlab.org/

Genes (21):
ALDH4A1, ANKRD49, ARFGEF2, ARL14, CHMP4B, CHMP4C, DLG2-AS1, ETF1, GAGE12G, ILF3, KIF23, PSAT1, PTP4A3, SDF2, SPAST, SPATA19, TEX14, TRPM6, TTC1, VPS4A, ZFYVE19
